Organism: Bos taurus
Source: Gene Ontology annotations
Aspect: cellular component
Evidence codes: IEA electronic annotation

Genes annotated directly (2):
- MAU2 (MAU2 sister chromatid cohesion factor): part of, IEA
- NIPBL: part of, IEA

GO term: SMC loading complex
A protein complex required for the loading of a structural maintenance of chromosome (SMC) complex, such as cohesin, condensin or SMC5/SMC6, onto DNA. Appears to be eukaryotically conserved.
Identifier: GO:0032116
Parent terms: is a nuclear protein-containing complex
Child terms with annotated genes: Scc2-Scc4 cohesin loading complex (2)
